Disease: Noonan syndrome-like disorder with loose anagen hair 1
Species: Homo sapiens
Database: Alliance of Genome Resources disease annotations
Description: A Noonan-like syndrome with loose anagen hair that has material basis in heterozygous mutation in the SHOC2 gene on chromosome 10q25.
Identifier: DOID:0080692
Synonyms: Mazzanti syndrome; NSLH; NSLH1; SHOC2-RELATED CONDITION; Tosti syndrome
Parent terms: is a Noonan syndrome-like disorder with loose anagen hair
Evidence codes: IAGP association of genotype and phenotype

Associated genes (1):
- SHOC2 (SHOC2 leucine rich repeat scaffold protein): implicated, IAGP; IAGP PMID:20882035; IAGP PMID:23918763; 1 more
